receptor ligand inhibitor activity
Homo sapiens, Gene Ontology annotations

Binds to and decreases the activity of the ligand of a signaling receptor.

Identifier: GO:0141069
Synonyms: signaling receptor ligand inhibitor activity
Parent terms: is a molecular function inhibitor activity
Aspect: molecular function
Evidence codes: IBA biological aspect of ancestor; IDA direct assay; IEA electronic annotation; ISS sequence or structural similarity

Genes annotated directly (13):
- LRRC32 (leucine rich repeat containing 32): enables, IDA PMID:22278742
- TMEFF1 (transmembrane protein with EGF like and two follistatin like domains 1): enables, IDA (has input UniProtKB:A1Z0Q5; part of host-mediated suppression of symbiont invasion) PMID:39048823; IDA (has input UniProtKB:P06436; part of host-mediated suppression of symbiont invasion) PMID:39048823; IDA (has input UniProtKB:A1Z0Q5; part of host-mediated suppression of symbiont invasion; occurs in plasma membrane) PMID:39048830; IBA
- NRROS (negative regulator of reactive oxygen species): enables, ISS; IEA
- LTBP1 (latent transforming growth factor beta binding protein 1): enables, IDA (has input TGFB1; has input TGFB2) PMID:8617200
- DAND5 (DAN domain BMP antagonist family member 5): enables, IEA; ISS (has input NODAL; part of negative regulation of nodal signaling pathway) PMID:15466485
- NOG (noggin): enables, IDA (part of negative regulation of BMP signaling pathway; has input BMP2; part of negative regulation of BMP signaling pathway; has input BMP4) PMID:8752214; IBA
- CER1 (cerberus 1, DAN family BMP antagonist): enables, IDA (part of negative regulation of BMP signaling pathway; has input BMP2) PMID:9660951; IEA
- GREM1 (gremlin 1, DAN family BMP antagonist): enables, IDA (part of negative regulation of BMP signaling pathway; has input BMP2) PMID:9660951
- HSP90AB1 (heat shock protein 90 alpha family class B member 1): enables, IDA (has input TGFB1) PMID:20599762
- IGFBP2 (insulin like growth factor binding protein 2): enables, IDA (occurs in extracellular region; has input PTPRB; directly negatively regulates transmembrane receptor protein tyrosine phosphatase activity) PMID:22869525
- LGALS3 (galectin 3): enables, IDA (part of negative regulation of NK T cell activation; occurs in extracellular region; has input NCR3; directly negatively regulates immune receptor activity) PMID:26582946
- CRHBP (corticotropin releasing hormone binding protein): enables, IDA (has input CRH) PMID:18234674; IDA (has input UCN) PMID:18234674; IDA (has input CRH) PMID:1846945; IDA (has input CRH) PMID:3494446; 3 more
- NBL1 (NBL1, DAN family BMP antagonist): enables, IEA
